# pericyte cell differentiation (GO:1904238)

Organism: Rattus norvegicus
Source: miEAA, GO Annotations indirect mature

microRNAs (1):
rno-miR-200a-3p
